# PIP2(18:1(9Z)/18:1(9Z))

Organism: Homo sapiens
Source: Harmonizome dataset HMDB Metabolites of Enzymes
Set type: metabolite
Association: protein-metabolite associations by manual literature curation
Measurement: association by literature curation

Genes (80):
- PIGB (phosphatidylinositol glycan anchor biosynthesis class B)
- ATP8A2 (ATPase phospholipid transporting 8A2)
- PIGX (phosphatidylinositol glycan anchor biosynthesis class X)
- PLCZ1 (phospholipase C zeta 1)
- PLCXD3 (phosphatidylinositol specific phospholipase C X domain containing 3)
- PLCB2 (phospholipase C beta 2)
- PIK3CD (phosphatidylinositol-4,5-bisphosphate 3-kinase catalytic subunit delta)
- PITPNA (phosphatidylinositol transfer protein alpha)
- PITPNB (phosphatidylinositol transfer protein beta)
- PIGL (phosphatidylinositol glycan anchor biosynthesis class L)
- PLCD1 (phospholipase C delta 1)
- ATP8A1 (ATPase phospholipid transporting 8A1)
- PIGC (phosphatidylinositol glycan anchor biosynthesis class C)
- ATP10B (ATPase phospholipid transporting 10B (putative))
- ASAP1 (ArfGAP with SH3 domain, ankyrin repeat and PH domain 1)
- PIGV (phosphatidylinositol glycan anchor biosynthesis class V)
- PIGQ (phosphatidylinositol glycan anchor biosynthesis class Q)
- CAVIN2 (caveolae associated protein 2)
- PIP4P1 (phosphatidylinositol-4,5-bisphosphate 4-phosphatase 1)
- PLEKHA8 (pleckstrin homology domain containing A8)
- ACAP1 (ArfGAP with coiled-coil, ankyrin repeat and PH domains 1)
- PIGY (phosphatidylinositol glycan anchor biosynthesis class Y)
- PITPNM1 (phosphatidylinositol transfer protein membrane associated 1)
- PLSCR3 (phospholipid scramblase 3)
- PTDSS1 (phosphatidylserine synthase 1)
- PIP4P2 (phosphatidylinositol-4,5-bisphosphate 4-phosphatase 2)
- PLSCR1 (phospholipid scramblase 1)
- PLCH2 (phospholipase C eta 2)
- PIGO (phosphatidylinositol glycan anchor biosynthesis class O)
- PIGW (phosphatidylinositol glycan anchor biosynthesis class W)
- PLSCR5 (phospholipid scramblase family member 5)
- ATP11A (ATPase phospholipid transporting 11A)
- PLSCR4 (phospholipid scramblase 4)
- PIK3CG (phosphatidylinositol-4,5-bisphosphate 3-kinase catalytic subunit gamma)
- PIGA (phosphatidylinositol glycan anchor biosynthesis class A)
- INPP5D (inositol polyphosphate-5-phosphatase D)
- PITPNM3 (PITPNM family member 3)
- PLCB4 (phospholipase C beta 4)
- ATP8B4 (ATPase phospholipid transporting 8B4 (putative))
- PIGG (phosphatidylinositol glycan anchor biosynthesis class G (EMM blood group))
- PIGU (phosphatidylinositol glycan anchor biosynthesis class U)
- PLCH1 (phospholipase C eta 1)
- PIGS (phosphatidylinositol glycan anchor biosynthesis class S)
- PIK3C3 (phosphatidylinositol 3-kinase catalytic subunit type 3)
- ATP11B (ATPase phospholipid transporting 11B (putative))
- PLCD4 (phospholipase C delta 4)
- ATP11C (ATPase phospholipid transporting 11C (ATP11C blood group))
- ATP9A (ATPase phospholipid transporting 9A)
- PIK3CA (phosphatidylinositol-4,5-bisphosphate 3-kinase catalytic subunit alpha)
- PLCG1 (phospholipase C gamma 1)
- ATP10D (ATPase phospholipid transporting 10D (putative))
- ATP8B2 (ATPase phospholipid transporting 8B2)
- TPTE2 (transmembrane phosphoinositide 3-phosphatase and tensin homolog 2)
- ATP8B3 (ATPase phospholipid transporting 8B3)
- PISD (phosphatidylserine decarboxylase)
- PLCG2 (phospholipase C gamma 2)
- PIGN (phosphatidylinositol glycan anchor biosynthesis class N)
- ATP8B1 (ATPase phospholipid transporting 8B1)
- PLCE1 (phospholipase C epsilon 1)
- PITPNC1 (phosphatidylinositol transfer protein cytoplasmic 1)
- PTDSS2 (phosphatidylserine synthase 2)
- PIGZ (phosphatidylinositol glycan anchor biosynthesis class Z (Gwada blood group))
- PIGT (phosphatidylinositol glycan anchor biosynthesis class T)
- PIK3CB (phosphatidylinositol-4,5-bisphosphate 3-kinase catalytic subunit beta)
- PREX1 (phosphatidylinositol-3,4,5-trisphosphate dependent Rac exchange factor 1)
- PITPNM2 (phosphatidylinositol transfer protein membrane associated 2)
- PLSCR2 (phospholipid scramblase 2)
- INPPL1 (inositol polyphosphate phosphatase like 1)
- PTEN (phosphatase and tensin homolog)
- PLA1A (phospholipase A1 member A)
- PLCXD2 (phosphatidylinositol specific phospholipase C X domain containing 2)
- PLCXD1 (phosphatidylinositol specific phospholipase C X domain containing 1)
- ATP10A (ATPase phospholipid transporting 10A (putative))
- PLCB3 (phospholipase C beta 3)
- PLCB1 (phospholipase C beta 1)
- PIGH (phosphatidylinositol glycan anchor biosynthesis class H)
- PLTP (phospholipid transfer protein)
- PIGF (phosphatidylinositol glycan anchor biosynthesis class F)
- PLCD3 (phospholipase C delta 3)
- PIGM (phosphatidylinositol glycan anchor biosynthesis class M)

Link: http://www.hmdb.ca/metabolites/HMDB10089
